# tRNA methylation (GO:0030488)

Organism: Homo sapiens
Source: miEAA, GO Annotations indirect mature

microRNAs (465):
hsa-let-7a-5p, hsa-let-7b-5p, hsa-let-7c-5p, hsa-let-7d-5p, hsa-let-7e-5p, hsa-let-7f-5p, hsa-let-7g-5p, hsa-let-7i-5p, hsa-miR-1-3p, hsa-miR-100-5p, hsa-miR-101-3p, hsa-miR-106a-3p, hsa-miR-106b-5p, hsa-miR-107, hsa-miR-1193, hsa-miR-1200, hsa-miR-1205, hsa-miR-122-5p, hsa-miR-1227-3p, hsa-miR-1236-3p, hsa-miR-124-3p, hsa-miR-1252-5p, hsa-miR-125b-5p, hsa-miR-1260b, hsa-miR-1267,
hsa-miR-1273h-5p, hsa-miR-1275, hsa-miR-1276, hsa-miR-1277-3p, hsa-miR-1277-5p, hsa-miR-128-3p, hsa-miR-1281, hsa-miR-1286, hsa-miR-129-5p, hsa-miR-1292-3p, hsa-miR-1297, hsa-miR-130a-5p, hsa-miR-132-3p, hsa-miR-134-3p, hsa-miR-134-5p, hsa-miR-1343-3p, hsa-miR-136-5p, hsa-miR-141-3p, hsa-miR-143-5p, hsa-miR-1470, hsa-miR-148a-3p, hsa-miR-148b-3p, hsa-miR-149-3p, hsa-miR-149-5p, hsa-miR-152-3p,
hsa-miR-153-5p, hsa-miR-15a-5p, hsa-miR-15b-5p, hsa-miR-16-1-3p, hsa-miR-16-5p, hsa-miR-181a-2-3p, hsa-miR-181a-5p, hsa-miR-181b-5p, hsa-miR-181c-5p, hsa-miR-181d-5p, hsa-miR-1825, hsa-miR-1827, hsa-miR-183-5p, hsa-miR-186-5p, hsa-miR-190a-3p, hsa-miR-1910-3p, hsa-miR-1915-3p, hsa-miR-193b-3p, hsa-miR-193b-5p, hsa-miR-195-5p, hsa-miR-197-3p, hsa-miR-1976, hsa-miR-200a-3p, hsa-miR-204-3p, hsa-miR-205-3p,
hsa-miR-21-5p, hsa-miR-2110, hsa-miR-212-3p, hsa-miR-216a-5p, hsa-miR-222-3p, hsa-miR-2355-5p, hsa-miR-2392, hsa-miR-23a-3p, hsa-miR-23a-5p, hsa-miR-23b-3p, hsa-miR-23b-5p, hsa-miR-23c, hsa-miR-24-3p, hsa-miR-2467-3p, hsa-miR-25-5p, hsa-miR-2681-5p, hsa-miR-26a-5p, hsa-miR-26b-5p, hsa-miR-27b-5p, hsa-miR-296-3p, hsa-miR-29c-3p, hsa-miR-3065-5p, hsa-miR-30b-3p, hsa-miR-30c-1-3p, hsa-miR-3118,
hsa-miR-3119, hsa-miR-3133, hsa-miR-3135b, hsa-miR-3138, hsa-miR-3144-5p, hsa-miR-3145-5p, hsa-miR-3150a-3p, hsa-miR-3150b-3p, hsa-miR-3151-5p, hsa-miR-3153, hsa-miR-3154, hsa-miR-3160-3p, hsa-miR-3164, hsa-miR-3170, hsa-miR-3173-3p, hsa-miR-3175, hsa-miR-3178, hsa-miR-3179, hsa-miR-3183, hsa-miR-3185, hsa-miR-3187-3p, hsa-miR-3192-5p, hsa-miR-3194-3p, hsa-miR-3199, hsa-miR-328-3p,
hsa-miR-328-5p, hsa-miR-329-3p, hsa-miR-33a-3p, hsa-miR-342-3p, hsa-miR-3529-5p, hsa-miR-3605-5p, hsa-miR-3612, hsa-miR-3613-3p, hsa-miR-3614-3p, hsa-miR-362-3p, hsa-miR-3622a-3p, hsa-miR-3622b-3p, hsa-miR-3652, hsa-miR-3655, hsa-miR-365a-5p, hsa-miR-365b-5p, hsa-miR-367-5p, hsa-miR-3670, hsa-miR-3672, hsa-miR-3689a-3p, hsa-miR-3689b-3p, hsa-miR-3689c, hsa-miR-369-3p, hsa-miR-3691-3p, hsa-miR-371b-5p,
hsa-miR-373-5p, hsa-miR-374a-5p, hsa-miR-374b-5p, hsa-miR-375-3p, hsa-miR-377-5p, hsa-miR-379-5p, hsa-miR-383-3p, hsa-miR-383-5p, hsa-miR-3910, hsa-miR-3924, hsa-miR-3929, hsa-miR-3941, hsa-miR-409-3p, hsa-miR-410-3p, hsa-miR-424-5p, hsa-miR-425-5p, hsa-miR-4257, hsa-miR-4261, hsa-miR-4262, hsa-miR-4271, hsa-miR-4279, hsa-miR-4297, hsa-miR-4298, hsa-miR-431-5p, hsa-miR-4311,
hsa-miR-4315, hsa-miR-4316, hsa-miR-4318, hsa-miR-4324, hsa-miR-4329, hsa-miR-4423-5p, hsa-miR-4430, hsa-miR-4432, hsa-miR-4434, hsa-miR-4435, hsa-miR-4438, hsa-miR-4445-3p, hsa-miR-4447, hsa-miR-4450, hsa-miR-4451, hsa-miR-4452, hsa-miR-4458, hsa-miR-4465, hsa-miR-4470, hsa-miR-4472, hsa-miR-4476, hsa-miR-4478, hsa-miR-4485-5p, hsa-miR-4486, hsa-miR-4487,
hsa-miR-4500, hsa-miR-4505, hsa-miR-450a-2-3p, hsa-miR-4516, hsa-miR-451b, hsa-miR-4523, hsa-miR-4524a-3p, hsa-miR-4524a-5p, hsa-miR-4524b-5p, hsa-miR-4525, hsa-miR-4533, hsa-miR-4537, hsa-miR-454-3p, hsa-miR-455-3p, hsa-miR-455-5p, hsa-miR-4639-3p, hsa-miR-4646-5p, hsa-miR-4649-5p, hsa-miR-4650-3p, hsa-miR-4665-5p, hsa-miR-4667-3p, hsa-miR-4668-3p, hsa-miR-4668-5p, hsa-miR-4682, hsa-miR-4684-3p,
hsa-miR-4684-5p, hsa-miR-4695-3p, hsa-miR-4696, hsa-miR-4701-5p, hsa-miR-4716-5p, hsa-miR-4722-3p, hsa-miR-4722-5p, hsa-miR-4723-3p, hsa-miR-4723-5p, hsa-miR-4725-3p, hsa-miR-4726-3p, hsa-miR-4728-5p, hsa-miR-4731-5p, hsa-miR-4742-3p, hsa-miR-4747-5p, hsa-miR-4749-3p, hsa-miR-4755-3p, hsa-miR-4756-3p, hsa-miR-4768-3p, hsa-miR-4772-3p, hsa-miR-4777-3p, hsa-miR-4777-5p, hsa-miR-4778-3p, hsa-miR-4779, hsa-miR-4781-3p,
hsa-miR-4784, hsa-miR-4790-5p, hsa-miR-483-5p, hsa-miR-484, hsa-miR-490-3p, hsa-miR-491-5p, hsa-miR-497-5p, hsa-miR-498-5p, hsa-miR-5001-3p, hsa-miR-5004-5p, hsa-miR-5007-3p, hsa-miR-5007-5p, hsa-miR-5008-5p, hsa-miR-500b-3p, hsa-miR-501-5p, hsa-miR-5010-5p, hsa-miR-5011-5p, hsa-miR-503-5p, hsa-miR-504-3p, hsa-miR-505-3p, hsa-miR-506-5p, hsa-miR-508-5p, hsa-miR-5089-5p, hsa-miR-511-3p, hsa-miR-5186,
hsa-miR-518d-5p, hsa-miR-518e-5p, hsa-miR-518f-5p, hsa-miR-5196-5p, hsa-miR-5197-5p, hsa-miR-519a-5p, hsa-miR-519b-5p, hsa-miR-519c-5p, hsa-miR-520c-5p, hsa-miR-520f-5p, hsa-miR-522-5p, hsa-miR-523-5p, hsa-miR-526a-5p, hsa-miR-539-5p, hsa-miR-548ac, hsa-miR-548ae-3p, hsa-miR-548ah-3p, hsa-miR-548aj-3p, hsa-miR-548al, hsa-miR-548am-3p, hsa-miR-548aq-3p, hsa-miR-548bb-3p, hsa-miR-548c-3p, hsa-miR-548d-3p, hsa-miR-548h-3p,
hsa-miR-548j-3p, hsa-miR-548s, hsa-miR-548u, hsa-miR-548x-3p, hsa-miR-548z, hsa-miR-556-3p, hsa-miR-556-5p, hsa-miR-5571-5p, hsa-miR-558, hsa-miR-5580-3p, hsa-miR-5581-5p, hsa-miR-5584-5p, hsa-miR-5587-5p, hsa-miR-562, hsa-miR-5691, hsa-miR-5692a, hsa-miR-5692b, hsa-miR-5692c, hsa-miR-5693, hsa-miR-5694, hsa-miR-5697, hsa-miR-5698, hsa-miR-5703, hsa-miR-5787, hsa-miR-582-5p,
hsa-miR-588, hsa-miR-593-5p, hsa-miR-595, hsa-miR-600, hsa-miR-603, hsa-miR-605-3p, hsa-miR-6074, hsa-miR-6085, hsa-miR-6086, hsa-miR-6089, hsa-miR-615-3p, hsa-miR-616-3p, hsa-miR-616-5p, hsa-miR-621, hsa-miR-625-5p, hsa-miR-627-3p, hsa-miR-637, hsa-miR-642a-5p, hsa-miR-646, hsa-miR-648, hsa-miR-6499-3p, hsa-miR-6499-5p, hsa-miR-650, hsa-miR-6501-5p, hsa-miR-6504-3p,
hsa-miR-6506-5p, hsa-miR-6511a-5p, hsa-miR-6512-3p, hsa-miR-6513-3p, hsa-miR-6515-3p, hsa-miR-6516-5p, hsa-miR-655-5p, hsa-miR-660-3p, hsa-miR-661, hsa-miR-665, hsa-miR-6715b-3p, hsa-miR-6720-5p, hsa-miR-6727-3p, hsa-miR-6729-5p, hsa-miR-6733-5p, hsa-miR-6736-3p, hsa-miR-6739-5p, hsa-miR-6740-5p, hsa-miR-6741-3p, hsa-miR-6742-3p, hsa-miR-6742-5p, hsa-miR-6747-3p, hsa-miR-6750-5p, hsa-miR-6758-3p, hsa-miR-6758-5p,
hsa-miR-6763-5p, hsa-miR-6764-5p, hsa-miR-6765-3p, hsa-miR-6769a-3p, hsa-miR-6769b-3p, hsa-miR-6770-5p, hsa-miR-6778-3p, hsa-miR-6779-5p, hsa-miR-6780a-5p, hsa-miR-6780b-5p, hsa-miR-6783-3p, hsa-miR-6783-5p, hsa-miR-6785-5p, hsa-miR-6787-3p, hsa-miR-6791-3p, hsa-miR-6794-3p, hsa-miR-6795-5p, hsa-miR-6796-5p, hsa-miR-6799-5p, hsa-miR-6801-5p, hsa-miR-6805-3p, hsa-miR-6810-5p, hsa-miR-6818-5p, hsa-miR-6820-3p, hsa-miR-6822-5p,
hsa-miR-6824-5p, hsa-miR-6825-5p, hsa-miR-6828-5p, hsa-miR-6829-3p, hsa-miR-6836-3p, hsa-miR-6838-5p, hsa-miR-6840-3p, hsa-miR-6849-3p, hsa-miR-6852-5p, hsa-miR-6855-5p, hsa-miR-6856-5p, hsa-miR-6857-5p, hsa-miR-6864-3p, hsa-miR-6867-5p, hsa-miR-6869-5p, hsa-miR-6870-5p, hsa-miR-6872-3p, hsa-miR-6875-3p, hsa-miR-6876-5p, hsa-miR-6879-3p, hsa-miR-6883-5p, hsa-miR-6885-5p, hsa-miR-6887-5p, hsa-miR-6890-5p, hsa-miR-6891-5p,
hsa-miR-6892-3p, hsa-miR-6894-5p, hsa-miR-7-5p, hsa-miR-7106-5p, hsa-miR-7109-5p, hsa-miR-7111-5p, hsa-miR-7151-3p, hsa-miR-7159-5p, hsa-miR-7161-5p, hsa-miR-744-3p, hsa-miR-760, hsa-miR-765, hsa-miR-766-3p, hsa-miR-767-5p, hsa-miR-769-5p, hsa-miR-7703, hsa-miR-7851-3p, hsa-miR-7855-5p, hsa-miR-7977, hsa-miR-8052, hsa-miR-8055, hsa-miR-8062, hsa-miR-8071, hsa-miR-8083, hsa-miR-8485,
hsa-miR-873-3p, hsa-miR-873-5p, hsa-miR-874-5p, hsa-miR-877-3p, hsa-miR-885-5p, hsa-miR-891a-3p, hsa-miR-892c-5p, hsa-miR-9-5p, hsa-miR-922, hsa-miR-92a-1-5p, hsa-miR-92a-3p, hsa-miR-93-3p, hsa-miR-939-3p, hsa-miR-9500, hsa-miR-98-5p
